Organism: Mus musculus
Source: miEAA, GO Annotations indirect mature

microRNAs (7):
mmu-miR-761, mmu-miR-124-3p, mmu-miR-5110, mmu-miR-5101, mmu-miR-214-3p, mmu-miR-680, mmu-miR-3082-5p

microRNA set: negative regulation of complement activation (GO:0045916)
